Organism: Homo sapiens
Source: Harmonizome dataset HuBMAP ASCT+B Annotations
Set type: cell type
Association: gene-cell type associations from curated genetic association studies
Measurement: association by various assays and literature curation

Genes (10):
- CDH1 (cadherin 1)
- CALCA (calcitonin related polypeptide alpha)
- ASCL1 (achaete-scute family bHLH transcription factor 1)
- FXYD3 (FXYD domain containing ion transport regulator 3)
- NRXN1 (neurexin 1)
- ELF3 (E74 like ETS transcription factor 3)
- GRP (gastrin releasing peptide)
- EPCAM (epithelial cell adhesion molecule)
- CHGA (chromogranin A)
- CDH18 (cadherin 18)

Gene set: Respiratory system_CT1_lung neuroendocrine cell
Link: http://purl.obolibrary.org/obo/CL_1000223
